neuromuscular junction development
Homo sapiens, miEAA, miRPathDB GO Biological process mature

microRNAs (1):
- hsa-miR-153-3p
